Organism: Homo sapiens
Source: ChEA3 tissue library, other lower GI
Content: genes co-expressed with the factor in samples of this tissue

Co-expressed genes (300):
OR52E5, CSN1S2AP, TRBV25OR9-2, RP1-144C9.2, OR7E111P, EXOSC3P2, RP11-484M3.5, CTC-459F4.8, MTND3P16, RP3-382I10.2, ZNF863P, ZNF736P7Y, RP11-573G6.2, CTD-3057O21.1, ATP1B3P1, SUMO2P7, SNAPC5P1, RP11-124D9.1, RAB28P2, RP11-478H16.1, OR13C5, KRTAP8-1, RP11-408E1.1, TAS2R7, NF1P2,
E2F6P2, COX6CP6, MED28P2, ZNF735, RP11-318G8.1, CTD-2509G16.3, VN1R37P, RAB11AP1, CTD-3116E22.6, XXBAC-BPG637J10.3, AC092170.1, RP11-580P21.1, RP11-31K23.1, RP1-267D11.1, DMP1, OR56A5, RP11-291C6.1, OR6C4, ADAM2, HIGD1AP6, RP11-129I12.3, RP11-45P15.2, AC100821.1, MUPP, ZNF705CP,
RAB28P1, RP1-172N19.3, RPL39P34, RP6-22P16.1, MTCO3P19, MTND1P14, RP3-391O22.1, RP4-808O4.2, HIRAP1, RP4-560B9.6, RPLP0P7, CTD-2356P16.6, LL22NC03-80A10.11, AC074290.1, MTND5P6, CTC-559E9.2, RP1-199H16.6, RPL21P40, PRAMEF17, CH17-248H7.3, CTD-2138O14.1, CH17-248H7.2, FABP5P14, OR8D1, DEFB114,
CRIPTOP4, RP11-277J24.1, AC010878.3, DCAF13P1, RP11-822E23.3, RP11-572P18.2, CTC-260E6.7, MRPL57P7, NLRP2B, RP11-317B3.2, RP11-502M1.1, RP11-56H7.2, RP11-33E15.1, AC007395.4, TRAJ37, RBBP8P1, CRIP1P3, RP11-19J3.5, EIF1P2, GCNT1P1, PTH, OR9A1P, PSPC1P2, TAS2R8, RP11-342M3.2,
RPL23AP19, RP11-140C5.3, AC072061.2, AC009784.4, ZNF92P2, RP11-81H14.3, INSM2, TFAMP1, RP11-468H14.1, RP11-359P18.1, MZT1P1, RP11-576N17.2, RP1-177A13.1, LL22NC03-88E1.17, FNDC3CP, RP11-30K9.7, RP11-3B7.7, PTCD2P2, RP11-344N17.3, TRAV23DV6, KB-1589B1.4, CTD-2367A17.1, AF146191.6, MTATP6P19, RP11-793H4.1,
RP1-128O3.6, AC133551.1, POTEB, RP11-5P18.1, UBE2D3P3, RP11-278C7.2, TP53TG3F, CYCSP51, BNIP3P18, SETP12, RP11-575C1.1, TAF9BP2, CTD-3074O7.7, SLC15A2, CTD-2561J22.3, RP11-87N3.6, CDC42P4, RP5-874C20.6, RP11-142C4.4, RP11-368M16.6, DPPA3P2, RFPL4AP6, C9orf57, RP11-521C20.1, AC242988.1,
IMMP1LP3, YWHAZP4, RP4-724P12.1, AC004383.3, KB-1907C4.2, RP11-736I10.2, NAP1L4P2, EIF1P6, Z95704.3, RP11-290D2.5, SPANXN4, FBXL21P, MLLT10P2, GIMAP3P, PDCD5P2, METTL15P3, SLC26A7, ITIH6, RP11-125F14.2, MTPN, RP11-27M5.1, CT55, RP11-439M15.1, RP11-367E12.4, RP11-807E13.2,
HMGB3P1, NPM1P13, AC002542.2, RP11-391J13.1, SNX6P1, CYCSP10, RP11-1021O19.2, RP11-697E2.10, RP4-734P14.4, OR1E1, HIGD1AP9, ANO3, MTCO1P27, HMGN2P41, UBE2U, RP3-401D24.1, RERGL, RLIMP2, RP1-223H12.5, ISCA1P1, HNRNPA3P12, RP11-731D1.3, UQCRBP3, MTND1P36, UBE2Q2P4Y,
UBE2Q2P5Y, ZNF840P, RP11-815I9.5, RP11-754I20.3, KRABD5P1, CYCSP23, RP11-380I10.2, CTD-2272D18.2, RPL26P30, RP11-379B18.1, AP1S2P1, BRD7P1, ZNF730, LSAMP, GLYATL1B, SNX18P27, RP11-458F8.1, MTND6P5, RBISP2, SIGLECL1, RP11-195E2.1, AC022153.1, PLCZ1, PTGES3P2, RP11-168A11.4,
ERVFRD-3, RP11-895M11.2, RP11-126O22.9, ARL2BPP1, HNRNPH1, GTF2H2B, OR2A25, ANKRD30BP3, EFHC2, RP11-831F12.4, RP11-326C3.16, TMEFF1, GTF2IP9, AC005776.1, RP11-438N5.4, TMA16P1, BNIP3P15, RP11-752P2.2, GASK1B, CNTNAP3P1, RP11-15J10.9, ZNF878, HNRNPD, MTND5P9, THUMPD1,
RP11-728K20.1, RANP4, AKR1B10P2, RP11-574M7.1, RPL21, DCPH1, MTCO3P17, RP4-714D9.4, AMOT, RP11-136H13.2, RP11-409K15.1, EIF1P4, RP11-475I24.1, RP11-347H15.3, AC126544.4, RP11-378J18.10, MT-ND5, AL590762.10, RP11-386M24.1, RMI1, RP11-161N3.3, RUMY3, RP11-746P2.3, RCN2, DPY19L1,
ZNF33BP1, NDUFAF4P3, BNIP3P20, ST6GAL2, DDIAS, RP11-757O6.7, AC136612.1, RP11-1094M14.1, LARP1BP2, IGFN1, RSL24D1P5, GOLGA8CP, RPS6P12, CCNE2, CTD-2542C24.3, RP11-126O22.11, ERMN, AC069257.6, OR2L1P, ZNF861P, AC019185.2, ZNF299P, RP11-652G5.2, RP11-676M6.1, TRIM60P17

Transcription factor: FOXR1 (forkhead box R1)
